Organism: Mus musculus
Source: miEAA, miRWalk GO mature

microRNAs (9):
mmu-miR-124-3p, mmu-miR-184-3p, mmu-miR-223-3p, mmu-miR-24-3p, mmu-miR-301b-3p, mmu-miR-30e-5p, mmu-miR-340-5p, mmu-miR-425-5p, mmu-miR-9-5p

microRNA set: GO0021670 lateral ventricle development
